Gene list: DOMIPHEN BROMIDE
Species: Homo sapiens
Database: Harmonizome dataset DGIdb Drug Targets 2026
Link: https://dgidb.org/results?searchType=drug&searchTerms=DOMIPHEN BROMIDE
Set type: drug
Association: protein-drug associations by data aggregation and curation
Measurement: association by data aggregation

Genes (7):
GBA1 RORC USP1 ESR1 KCNH2 ALDH1A1 AR
